congenital ptosis
Homo sapiens, GenCC gene-disease validity submissions

Identifier: MONDO:0008340

Genes (1):
- COL25A1 (collagen type XXV alpha 1 chain): supportive (autosomal dominant, Orphanet) PMID:25500261 PMID:26486031

Shown not to apply (1):
- ZFHX4 (zinc finger homeobox 4): no known disease relationship (autosomal dominant, Illumina) PMID:11935336 PMID:17987257
